# ZBTB33 SKNSH HG19

Organism: Homo sapiens
Source: ChEA3, ENCODE ChIP-seq library
Content: genes bound by the factor in one ENCODE ChIP-seq experiment

Putative targets (1140):
ABCC10, ABCD1, ABI1, ACADSB, ACCS, ACO2, ACVR2A, ADAT1, ADAT3, ADIPOR1, ADNP, ADNP2, ADSS2, AFF4, AFG3L1P, AGA, AGBL3, AGL, AHCTF1, AHSA1, AHSA2P, AKAP1, AKAP11, AKT1S1, ALDH16A1,
AMDHD2, AMOTL2, ANAPC4, ANAPC5, ANG, ANKFY1, ANKIB1, ANKRD13C, ANKRD13C-DT, ANKRD17, ANKRD49, ANKRD50, ANKRD54, AP2M1, AP2S1, AP4B1, AP4E1, AP5Z1, APEX1, APLF, APPL1, ARF3, ARFIP2, ARHGEF1, ARNT2,
ARPC4, ARPC4-TTLL3, ASB3, ASH2L, ASNSD1, ASPH, ASXL1, ATAD3A, ATE1, ATF2, ATF4, ATF6B, ATF7, ATG4A, ATP1A1-AS1, ATP5F1C, ATP5MC1, ATP5PB, ATP6V1H, ATPSCKMT, ATR, ATXN2L, AURKAIP1, BAG5, BANF1,
BANP, BBS5, BCAP31, BCAS3, BCLAF1, BDNF-AS, BOD1L1, BRD7, BTBD10, BUB1B, BZW1, CAB39L, CACYBP, CAHM, CAMK2D, CAMK2G, CAMSAP2, CAND1, CARF, CARMIL1, CCAR2, CCDC122, CCDC157, CCDC25, CCDC28A,
CCDC47, CCDC80, CCM2, CCN1, CCNC, CCNG1, CCNH, CCNJ, CCNL1, CCNT1, CCP110, CCT5, CCT6A, CCT8, CD2AP, CD320, CD99L2, CDC123, CDC20, CDC26, CDC5L, CDC6, CDK12, CENPB, CENPBD1P,
CENPC, CENPL, CENPT, CEP128, CEP350, CEP76, CETN2, CETN3, CFAP53, CFAP70, CGRRF1, CHAF1A, CHAMP1, CHCHD5, CHERP, CHFR, CHIC2, CHMP1A, CHMP4A, CHMP6, CHRAC1, CHST12, CHST7, CHUK, CHURC1,
CHURC1-FNTB, CIAO1, CIAO2A, CIAPIN1, CIP2A, CLEC11A, CLP1, CLPB, CLPTM1, CLPX, CNNM2, CNP, CNPY2, CNTROB, COA8, COASY, COPB2, COPE, COPS3, COQ3, COQ9, COX11, COX7A2, COX7B, CPA4,
CPSF3, CREBZF, CSAG1, CSDE1, CSKMT, CTNNA1, CUEDC2, CUL3, CUL5, CYB561D1, CYB5D1, CYB5D2, CYC1, CYP51A1, DARS1, DARS2, DBR1, DCAF1, DCAF16, DCAF6, DCAF8, DCAKD, DCLRE1B, DCTN2, DDHD2,
DDX19A, DDX20, DDX23, DDX3X, DDX42, DDX49, DEAF1, DENR, DFFA, DGCR8, DGUOK, DHDDS, DHFR2, DHPS, DHX37, DIDO1, DIS3, DMXL1, DNAJA3, DNAJB11, DNAJC27, DNAJC27-AS1, DNTTIP2, DRC4, DRG1,
DSE, DTWD1, DUSP13B, DVL2, DZIP3, ECHDC1, ECHS1, ECSIT, EDEM3, EEF1E1, EEF1G, EFHC1, EGR1, EHD1, EIF1AD, EIF2AK2, EIF2B4, EIF3A, EIF4A2, EIF4A3, EIF5, EIF5B, ELP3, EMD, EML6,
ENO4, EP400, EP400P1, ERCC6L2-AS1, ERGIC2, ERH, ERI2, ERICH6, ERLEC1, ERLIN2, ESCO2, ESF1, ESS2, ETF1, ETFA, ETFDH, ETV5, EXO5, EXOC8, EXOSC10, FADD, FADS1, FAM135A, FAM184A, FAM50B,
FAM76A, FANCC, FANCG, FANK1, FASTKD2, FBN1, FBXL19, FBXL19-AS1, FBXO46, FBXO48, FCSK, FDPS, FGF11, FGFR1OP2, FKBPL, FN3KRP, FNBP4, FNTA, FSIP1, FTO, FUBP1, FUNDC1, FUNDC2, FUS, FZD6,
G6PD, GALNT13, GBA1, GCA, GDE1, GDI2, GEN1, GFOD3P, GGA1, GGA3, GGH, GGNBP2, GLA, GLCE, GMPPA, GNL3L, GOLM2, GORASP2, GPATCH3, GPBP1, GPN3, GPR19, GRB2, GRK4, GRWD1,
GSK3A, GSTO2, GTF2A1, GTF3C2, GTPBP2, GUSB, H1-2, H1-3, H1-4, H1-5, H2AC11, H2AC12, H2AC13, H2AC14, H2AC15, H2AC16, H2AC17, H2AC20, H2AC21, H2AC25, H2AC4, H2AC6, H2AC7, H2AC8, H2BC10,
H2BC11, H2BC12, H2BC13, H2BC14, H2BC15, H2BC17, H2BC21, H2BC26, H2BC3, H2BC4, H2BC5, H2BC6, H2BC7, H2BC8, H2BC9, H3C1, H3C10, H3C11, H3C12, H3C2, H3C3, H3C4, H3C6, H3C7, H3C8,
H4C1, H4C11, H4C12, H4C13, H4C16, H4C2, H4C3, H4C4, H4C5, H4C6, H4C8, H4C9, HASPIN, HBQ1, HCFC1R1, HDAC10, HDAC6, HELLS, HELQ, HERC1, HERPUD2, HIBCH, HIGD2A, HINT2, HMBOX1,
HMGB3, HMGCS1, HMGN5, HMOX2, HNRNPA0, HNRNPC, HNRNPD, HNRNPH2, HNRNPH3, HNRNPK, HSBP1, HSPA13, HSPA4, HSPA9, HSPB6, HSPH1, HUWE1, ICMT, IDH3G, IFRD2, IFT46, IFT80, IKZF5, IMP3, ING3,
ING4, INKA2, INO80, INTS13, INTS9, IREB2, ITGB1BP1, JOSD2, KAT6A, KAT7, KAZALD1, KBTBD6, KBTBD7, KIAA1191, KIAA1586, KIF18B, KIF24, KIN, KLF7, KLHL27, KNTC1, KPNA2, KRIT1, LACC1, LAMP1,
LAMTOR2, LARS1, LIN37, LIN7C, LINC00273, LPXN, LRR1, LRRC28, LRSAM1, LRTOMT, LSM10, LSM14A, LSM3, LTV1, LUC7L3, LY6K, LYRM2, LYRM7, LYSMD1, LZIC, MAD1L1, MAD2L1, MAD2L1BP, MAFF, MAGEA12,
MAGOHB, MAK16, MALAT1, MAMSTR, MAP10, MAP2K2, MAP3K7, MAPK14, MAPKAPK5, MARCHF7, MARCHF9, MAU2, MAZ, MBLAC2, MBTPS1, MCCC2, MCM3AP, MCM4, MDH1B, MDH2, MED1, MED22, MEIG1, MEPCE, METTL16,
METTL2B, METTL3, MFSD8, MICOS10, MICU2, MICU3, MIR1538, MIR1908, MIR21, MIR3143, MIR3184, MIR3648-1, MIR3678, MIR3912, MIR3944, MIR423, MIR4470, MIR4482, MIR450A1, MIR450A2, MIR450B, MIR4523, MIR4638, MIR4734, MIR4738,
MIR4741, MIR4781, MIR542, MIR658, MIR663A, MIR663B, MIR933, MKKS, MMS22L, MOB1A, MOB1B, MOB4, MPC2, MRE11, MRPL12, MRPL19, MRPL24, MRPL50, MRPL52, MRPL57, MRPS14, MRPS18C, MRPS22, MRPS25, MRPS7,
MRTFB, MST1P2, MTAP, MTFR1L, MTHFD1, MTIF2, MTMR14, MTMR8, MTR, MTRF1L, MUTYH, MXRA7, MYBL1, MYEF2, MYO19, MYSM1, NAA35, NAA38, NACA, NANP, NANS, NAPEPLD, NAT10, NCAPG, NCAPG2,
NCOA4, NDUFA11, NDUFA7, NDUFB6, NEAT1, NECAP1, NFAT5, NFATC3, NFYB, NFYC, NIF3L1, NKAP, NKRF, NKTR, NMD3, NMNAT1, NMRAL1, NMT1, NOA1, NOC3L, NOL11, NOL9, NOP14, NOP16, NOP53,
NOP58, NPM1, NPRL3, NPTN, NR2F1, NR2F1-AS1, NRBF2, NSDHL, NSRP1, NSUN3, NSUN7, NUCKS1, NUCLEOLIN, NUDT19, NUDT2, NUDT5, NUMA1, NUP133, NUP214, NUP37, NUTF2, OFD1, OPA1, OSBPL11, OSGEP,
PA2G4, PABIR1, PABPC4, PABPN1, PAFAH2, PAIP1, PALS1, PARP2, PAXBP1, PBLD, PCM1, PCMTD1, PDCL3, PDE12, PDRG1, PDS5A, PEBP1, PEX14, PFKFB2, PGAM5, PHB1, PHF12, PHF23, PHF5A, PHF8,
PIBF1, PIGN, PIGP, PIGW, PIH1D1, PIK3R2, PKIG, PLD2, PLSCR1, PMF1, PMF1-BGLAP, PNN, POLDIP3, POLE, POLE3, POLR1C, POLR2B, POLR2E, POLR3G, POP7, POU4F1, PPAN, PPAN-P2RY11, PPCDC, PPIL3,
PPM1D, PPM1G, PPOX, PPP1CC, PPP1R12A, PPP1R12B, PPP1R15A, PPP1R2, PPP1R42, PPP3CA, PPP4R3B, PPP6R1, PPT1, PRAME, PRC1, PRDM4, PRDX1, PRDX4, PRKAB1, PRKDC, PRPF19, PRPF31, PRPF4, PRR14L, PRTG,
PSENEN, PSMB2, PSMB6, PSMD10, PSMD2, PSMD5, PSMD7, PSMG1, PSPH, PTGES3, PTGR2, PTPMT1, PTPN1, PTPN4, PTRH2, PUF60, PURA, PXMP2, QKI, QRICH1, R3HDM1, RAB1B, RAB33B, RAB34, RAB5C,
RACGAP1, RAD23B, RAD51, RAD52, RAD9B, RALBP1, RAMAC, RAPGEF6, RARA, RBBP4, RBBP8, RBM15, RBM26, RBM26-AS1, RBM39, RBM4B, RBM8A, RBMS1, RBPJ, RC3H2, RCC1, RELCH, REPS1, REV3L, RFC1,
RFC3, RFC5, RIBC1, RIC8B, RICTOR, RIMKLB, RMI1, RNASE4, RNASEH1, RNASEH1-DT, RNASEH2C, RNF121, RNF151, RNF167, RNPC3, RNU11, RNU12, RNU4ATAC, RPGRIP1L, RPIA, RPL10A, RPL12, RPL17, RPL18, RPL23,
RPL23A, RPL24, RPL26, RPL27A, RPL4, RPL41, RPL7A, RPP38, RPPH1, RPS11, RPS15, RPS15A, RPS19, RPS2, RPS28, RPS3A, RPS6, RPS7, RPS9, RRAGA, RRAS, RSL24D1, RSRC2, RTL8B, SACM1L,
SAMD4A, SAMD8, SAP18, SAR1A, SCAF1, SCAMP4, SCAMP5, SCNM1, SCO2, SCRIB, SCYL3, SEC22C, SEC23B, SEC61A1, SEC62, SEC63, SENP7, SEPTIN10, SEPTIN7, SERBP1, SETD1A, SETD1B, SETD5, SETDB2, SF1,
SF3A1, SH3BGRL, SH3GL1, SHPRH, SIRT5, SKA3, SLC12A2, SLC12A2-DT, SLC15A4, SLC25A11, SLC25A28, SLC25A4, SLC31A2, SLC35B4, SLC38A6, SLC39A9, SLC5A6, SLC9B2, SLU7, SMARCA1, SMARCA5, SMARCAD1, SMARCAL1, SMARCC1, SMARCD2,
SMC1A, SMC4, SMC5, SMC6, SMG5, SMG7, SMG7-AS1, SMNDC1, SMYD5, SNAPC3, SNHG3, SNHG9, SNORA10, SNORA21, SNORA3A, SNORA57, SNORA64, SNORA78, SNORD105, SNORD16, SNORD18A, SNORD1C, SNORD2, SNORD24, SNORD35B,
SNORD36A, SNORD36B, SNORD42B, SNORD58A, SNORD58B, SNRNP70, SNRPA, SNRPC, SNRPD1, SNRPG, SNX1, SNX17, SNX5, SOWAHC, SP2, SPA17, SPAG16, SPC25, SPDL1, SPG21, SPHK2, SPTY2D1, SRCAP, SREK1, SRP19,
SRRT, SRSF10, SRSF4, SRSF5, SSBP2, SSR1, SSR4, STAG1, STAT1, STAT3, STK11IP, STK25, STK38L, STRIP1, STXBP4, STYXL1, SUCLG1, SUGP1, SUGT1, SUPT16H, SUPT5H, SUV39H1, SUV39H2, SVIP, TAB2,
TAB3, TADA3, TAF1D, TAF7, TAOK1, TARDBP, TAS1R1, TASOR2, TBC1D17, TBC1D5, TBCCD1, TBL3, TBPL1, TCEANC2, TCERG1, TCF3, TCTN1, TEAD1, TERC, TEX9, TFIP11, TFPT, TFRC, TGDS, TGFB1,
TGOLN2, THADA, THAP1, THAP2, THAP7, THAP7-AS1, THAP9, THOC6, TIMM10B, TIMM17A, TIMM22, TIPIN, TLE3, TMCO1, TMED2, TMED7, TMED7-TICAM2, TMEM107, TMEM11, TMEM127, TMEM18, TMEM183A, TMEM183BP, TMEM209, TMEM242,
TMEM41B, TMEM59, TMEM79, TMEM80, TMEM88, TMPO, TNFRSF12A, TOE1, TOPORS, TOR1A, TP53, TP53RK, TRA2A, TRAF3IP2-AS1, TRAPPC1, TRAPPC2, TRIM25, TRIM37, TRIM41, TRMT5, TROAP, TSC1, TSC22D1, TSLIG1, TSPYL1,
TSPYL4, TSPYL5, TTC14, TTC23, TTC3, TTC32, TTI2, TUBGCP5, TUBGCP6, TWIST1, TXLNG, TXNDC9, TXNL1, U2AF1L4, U2AF2, U2SURP, UBALD1, UBE2D2, UBE2N, UBE3A, UBL3, UBQLN4, UBR3, UBXN4, UFC1,
UHRF2, ULBP3, UNC5B, UNK, UPF3A, UPF3B, USP39, USP47, USP53, USP9X, UTP3, UXT, VANGL2, VDAC3, VHL, VIM, VIRMA, VMAC, VMP1, VPS29, VRK1, WASHC3, WASHC4, WDR12, WDR19,
WDR27, WDR44, WDR59, WDR6, WDR73, WDR74, WDR77, WLS, WNK3, WRAP53, WRAP73, WRNIP1, WWOX, XPC, XRN1, XRN2, YBEY, YIPF3, YOD1, YY1, ZBED11, ZBTB1, ZBTB2, ZBTB20, ZBTB25,
ZBTB42, ZC3H10, ZCCHC14, ZCCHC3, ZCWPW1, ZDHHC4, ZDHHC5, ZFAND2A, ZFC3H1, ZFP30, ZFP91, ZFP91-CNTF, ZHX1, ZKSCAN2, ZKSCAN5, ZMYM3, ZNF136, ZNF140, ZNF155, ZNF189, ZNF219, ZNF224, ZNF225, ZNF24, ZNF260,
ZNF286A, ZNF286B, ZNF292, ZNF302, ZNF317, ZNF34, ZNF341, ZNF345, ZNF346, ZNF354C, ZNF384, ZNF414, ZNF416, ZNF420, ZNF444, ZNF500, ZNF503, ZNF503-AS2, ZNF512B, ZNF527, ZNF559, ZNF559-ZNF177, ZNF566, ZNF568, ZNF578,
ZNF582, ZNF614, ZNF697, ZNF701, ZNF79, ZNF790, ZNF793, ZNF829, ZNF850, ZRANB3, ZW10, ZWILCH, ZYG11A, ZZEF1, ZZZ3
